microRNA set: Electron Transport Chain (OXPHOS system in mitochondria)
Species: Homo sapiens
Database: miEAA, miRPathDB WikiPathways mature

microRNAs (11):
hsa-let-7c-5p, hsa-miR-100-5p, hsa-miR-15a-3p, hsa-miR-23b-3p, hsa-miR-3146, hsa-miR-3974, hsa-miR-5583-3p, hsa-miR-591, hsa-miR-652-3p, hsa-miR-744-5p, hsa-miR-99a-5p
